GO term: regulation of neuromuscular synaptic transmission
Species: Caenorhabditis elegans
Database: Gene Ontology annotations
Description: Any process that modulates the frequency, rate or extent of neuromuscular synaptic transmission.
Identifier: GO:1900073
Parent terms: is a modulation of chemical synaptic transmission
Regulates: regulates neuromuscular synaptic transmission
Child terms with annotated genes: positive regulation of neuromuscular synaptic transmission (5)
Aspect: biological process
Evidence codes: IBA biological aspect of ancestor; IGI genetic interaction; IMP mutant phenotype

Genes annotated directly (4):
- fsn-1 (F-box/SPRY domain-containing protein 1): involved in, IGI with egl-3 PMID:23665919
- dnj-14 (J domain-containing protein): involved in, IBA
- egl-3 (Neuroendocrine convertase 2): involved in, IGI with fsn-1 PMID:23665919
- inx-16 (Innexin-16): involved in, IMP PMID:17825560

Further genes annotated to more specific terms (4):
daf-16, daf-2, molo-1, rpy-1
